Organism: Homo sapiens
Source: Rat Genome Database disease ontology annotations
Evidence codes: IAGP association of genotype and phenotype

Genes annotated directly (1):
- PGM2L1 (phosphoglucomutase 2 like 1): IAGP from ClinVar; IAGP from OMIM; IAGP from ClinVar PMID:25741868; 2 more

Disease: Neurodevelopmental Disorder with Hypotonia, Dysmorphic Facies, and Skin Abnormalities
An autosomal recessive disorder characterized by severe global developmental delay with impaired intellectual development and poor or absent speech. Affected individuals have dysmorphic facies, including large abnormally shaped ears and strabismus, hypotonia, and dry skin with keratosis pilaris. Caused by homozygous or compound heterozygous mutation in the PGM2L1 gene on chromosome 11q13.
Identifier: DOID:9003945
Synonyms: NEDHFS
Parent terms: is a Facies; is a Skin Abnormalities; is a Neurodevelopmental Disorders; is a Muscle Hypotonia
